# Intestinal Carcinoma

Organism: Homo sapiens
Source: Harmonizome dataset DisGeNET Gene-Disease Associations
Set type: disease
Association: gene-disease associations curated from genetic association studies
Measurement: genetic association by data aggregation from genome-wide association and other genetic association studies

Genes (7):
- SULT2A1 (sulfotransferase family 2A member 1)
- APOC3 (apolipoprotein C3)
- HNF4A (hepatocyte nuclear factor 4 alpha)
- CAV1 (caveolin 1)
- OAT (ornithine aminotransferase)
- MAPK1 (mitogen-activated protein kinase 1)
- EPHB2 (EPH receptor B2)

Link: https://www.disgenet.org/browser/0/1/0/C0221715
